# Decreased B Cell Number (MP:0005017)

Organism: Mus musculus
Source: Enrichr library KOMP2 Mouse Phenotypes 2022
Set type: genes associated with a phenotype
Resource: https://www.mousephenotype.org/

Genes (13):
B4galnt3 Bach2 Cxcr2 Duoxa2 Elmod1 Mysm1 Nfkbid Pdgfc Pknox1 Rhbdd1 Rhbdf2 Ric1 Tmem127
